Organism: Rattus norvegicus
Source: miEAA, GO Annotations indirect mature

microRNAs (1):
rno-miR-195-5p

microRNA set: regulation of amyloid-beta clearance (GO:1900221)
